Organism: Homo sapiens
Source: Harmonizome dataset GO Biological Process Annotations 2025
Set type: biological process
Association: gene-biological process associations from curated gene annotations
Measurement: association by literature curation

Genes (52):
- KRTAP11-1 (keratin associated protein 11-1)
- ACSM1 (acyl-CoA synthetase medium chain family member 1)
- ACOX1 (acyl-CoA oxidase 1)
- PEX2 (peroxisomal biogenesis factor 2)
- HSD17B10 (hydroxysteroid 17-beta dehydrogenase 10)
- ACAA1 (acetyl-CoA acyltransferase 1)
- ALOX15 (arachidonate 15-lipoxygenase)
- BDH2 (3-hydroxybutyrate dehydrogenase 2)
- MTLN (mitoregulin)
- ECHDC2 (enoyl-CoA hydratase domain containing 2)
- HAO2 (hydroxyacid oxidase 2)
- MCAT (malonyl-CoA-acyl carrier protein transacylase)
- CYP4V2 (cytochrome P450 family 4 subfamily V member 2)
- CPT2 (carnitine palmitoyltransferase 2)
- HAO1 (hydroxyacid oxidase 1)
- ECI2 (enoyl-CoA delta isomerase 2)
- ACAD10 (acyl-CoA dehydrogenase family member 10)
- PPARD (peroxisome proliferator activated receptor delta)
- EHHADH (enoyl-CoA hydratase and 3-hydroxyacyl CoA dehydrogenase)
- HADHB (hydroxyacyl-CoA dehydrogenase trifunctional multienzyme complex subunit beta)
- ALOX12 (arachidonate 12-lipoxygenase, 12S type)
- HACL2 (2-hydroxyacyl-CoA lyase 2)
- PPARGC1A (PPARG coactivator 1 alpha)
- HADH (hydroxyacyl-CoA dehydrogenase)
- SYCP2 (synaptonemal complex protein 2)
- ACADM (acyl-CoA dehydrogenase medium chain)
- ACADS (acyl-CoA dehydrogenase short chain)
- ADIPOR1 (adiponectin receptor 1)
- ECI1 (enoyl-CoA delta isomerase 1)
- ADH7 (alcohol dehydrogenase 7 (class IV), mu or sigma polypeptide)
- ABCD2 (ATP binding cassette subfamily D member 2)
- ABCD4 (ATP binding cassette subfamily D member 4)
- ECHS1 (enoyl-CoA hydratase, short chain 1)
- CROT (carnitine O-octanoyltransferase)
- PHYH (phytanoyl-CoA 2-hydroxylase)
- PEX13 (peroxisomal biogenesis factor 13)
- ADH5 (alcohol dehydrogenase 5 (class III), chi polypeptide)
- ADIPOQ (adiponectin, C1Q and collagen domain containing)
- SLC25A17 (solute carrier family 25 member 17)
- ABCD3 (ATP binding cassette subfamily D member 3)
- SLC27A2 (solute carrier family 27 member 2)
- ACAD11 (acyl-CoA dehydrogenase family member 11)
- HSD17B4 (hydroxysteroid 17-beta dehydrogenase 4)
- CYP4F3 (cytochrome P450 family 4 subfamily F member 3)
- AUH (AU RNA binding methylglutaconyl-CoA hydratase)
- CYP4F2 (cytochrome P450 family 4 subfamily F member 2)
- ECHDC1 (ethylmalonyl-CoA decarboxylase 1)
- ADIPOR2 (adiponectin receptor 2)
- DECR1 (2,4-dienoyl-CoA reductase 1)
- HADHA (hydroxyacyl-CoA dehydrogenase trifunctional multienzyme complex subunit alpha)
- ACAA2 (acetyl-CoA acyltransferase 2)
- ABCD1 (ATP binding cassette subfamily D member 1)

Set: fatty acid oxidation
The removal of one or more electrons from a fatty acid, with or without the concomitant removal of a proton or protons, by reaction with an electron-accepting substance, by addition of oxygen or by removal of hydrogen. (Gene Ontology, GO_0019395)
Link: http://amigo.geneontology.org/amigo/term/GO:0019395
